Btn2a2
Mus musculus, miEAA, miRTarBase mature

microRNAs (2):
- mmu-miR-709
- mmu-miR-298-5p
